BHLHE40 CH12LX MM9
Mus musculus (genes given as human orthologs), ChEA3, ENCODE ChIP-seq library

Content: genes bound by the factor in one ENCODE ChIP-seq experiment

Putative targets (1731):
AAAS, AACS, AAGAB, AAMP, AARS1, AARS2, AASDHPPT, ABCA6, ABCB10, ABCB6, ABCB8, ABCC5, ABCF1, ABCF2, ABCG1, ABHD10, ABHD16A, ABHD6, ABL2, ABRA, ACAA2, ACAD10, ACADL, ACADS, ACAT1,
ACBD3, ACLY, ACOD1, ACOT2, ACOT7, ACOX1, ACSS2, ACTB, ACTR2, ACYP1, ADAM10, ADAM9, ADAMTSL5, ADCK5, ADGRE4P, ADGRF2P, ADH1A, ADHFE1, ADIPOR1, ADPRH, ADSL, AFG2A, AFG3L1P, AGFG2, AGK,
AGPAT5, AGTPBP1, AGTRAP, AHCYL2, AIMP2, AK2, AKAP10, AKNA, ALAS1, ALDH3A2, ALG13, ALG8, ALKBH7, ALMS1, AMACR, AMDHD2, AMPD2, AMZ2, ANAPC13, ANAPC2, ANAPC5, ANK1, ANKIB1, ANKRA2, ANKRD12,
ANKRD33B, ANKRD36, ANKRD52, ANKRD55, ANLN, ANXA11, ANXA5, ANXA6, AP1G2, AP2A2, AP2B1, AP3M1, AP5S1, AP5Z1, APBA3, APBB3, APEH, APIP, APLP2, APOO, ARAP1, ARB2A, ARF1, ARFGAP2, ARFGAP3,
ARG2, ARHGAP15, ARHGAP31, ARID3A, ARID3B, ARIH2, ARL2, ARL5B, ARL5C, ARMC10, ARMC6, ARMC7, ARMC8, ARMCX1, ARMCX4, ARPC3, ARRB2, ARRDC2, ARSB, ASB2, ATAD2B, ATF7, ATG10, ATG14, ATG16L1,
ATMIN, ATOSB, ATOX1, ATP11B, ATP13A2, ATP1A1, ATP1B2, ATP5F1E, ATP5MK, ATP6AP1, ATP6AP2, ATP6V0B, ATP6V0C, ATP6V1E1, ATP6V1F, ATRAID, ATXN10, ATXN1L, AUH, AURKB, AXIN2, AZIN1, B3GALT4, BANF1, BANK1,
BAZ1A, BBS10, BCAP31, BCCIP, BCL10, BCL2L12, BCL6, BCORL1, BDH2, BEND5, BEND6, BHLHE40, BIRC5, BIRC6, BLMH, BLOC1S1, BLOC1S3, BLTP3A, BLVRA, BMS1, BOLA3, BRAP, BRD9, BRF1, BRWD3,
BSCL2, BSG, BTBD6, BTLA, BTN2A2, BUB1B, BZW2, C1QB, C1QTNF2, C2CD5, CABIN1, CACFD1, CACNA1H, CALHM5, CALM1, CALR, CALU, CAMK1D, CAMK2D, CAMSAP2, CAND1, CANX, CAPN5, CAPRIN2, CARHSP1,
CASC3, CASP7, CASP9, CBARP, CBFA2T3, CBX8, CCAR1, CCDC107, CCDC112, CCDC126, CCDC142, CCDC167, CCDC17, CCDC62, CCDC69, CCDC87, CCDC88B, CCDC9, CCHCR1, CCM2, CCND2, CCND3, CCNF, CCNO, CCNT1,
CCNY, CCPG1, CCR1, CCR4, CCS, CD2BP2, CD44, CD47, CD5, CD70, CD79A, CD79B, CDC14A, CDC16, CDC5L, CDC73, CDCA4, CDH15, CDK16, CDK17, CDK18, CDK2, CDK20, CDK4, CDK5RAP3,
CDKN1B, CEBPZ, CENPS, CEP131, CEP57L1, CEP63, CEP72, CEP85, CERS1, CERS3, CFAP144P1, CFAP20, CHCHD5, CHEK2, CHM, CHMP2B, CHMP4C, CHPF, CHRAC1, CHRDL1, CHST10, CHST13, CIAO3, CIAPIN1, CIC,
CKM, CKS1B, CLCC1, CLCN3, CLCN5, CLCN6, CLCN7, CLDN9, CLEC10A, CLIC1, CLK2, CLN5, CLTB, CLUH, CMPK2, CMSS1, CMTR2, CNPPD1, CNPY2, CNR2, CNTNAP1, CNTRL, COA4, COA7, COIL,
COLGALT1, COMMD3, COMMD6, COMMD9, COQ9, CORO7, COX15, COX7A1, CPLX3, CPNE1, CPOX, CPSF1, CPSF6, CRBN, CREBBP, CREG1, CRIP2, CROCC, CRTC1, CRY2, CSAD, CSF1, CSGALNACT1, CSRNP2, CSRP1,
CSRP2, CSTF1, CTC1, CTCF, CTH, CTLA4, CTNNA3, CTNNB1, CTSC, CTSD, CTSS, CTSZ, CTU2, CUL2, CUTA, CUTC, CUX1, CXCR3, CXCR5, CXXC5, CYB5R1, CYP2U1, CYSTM1, CYTH3, DAPK2,
DAPK3, DBT, DCAF8, DCK, DCLRE1C, DCTN1, DCTN4, DCTN5, DDIT4L, DDN, DDT, DDX10, DDX25, DDX27, DDX28, DDX39A, DDX52, DDX59, DEFB1, DENND1A, DEPDC1B, DEPDC7, DFFA, DGKA, DHCR24,
DHRS11, DHRS13, DHRS9, DHX32, DHX33, DHX34, DIO1, DIPK1B, DIS3L, DIS3L2, DLAT, DLL1, DLST, DMXL2, DNA2, DNAAF5, DNAJB12, DNAJB14, DNAJB6, DNAJB9, DNAJC13, DNAJC16, DNAJC3, DNAJC8, DNMBP,
DNPH1, DNTTIP1, DNTTIP2, DOCK8, DOK3, DOLK, DPAGT1, DPH5, DPM1, DPM2, DPP7, DPP9, DPYSL2, DPYSL5, DR1, DTL, DTWD2, DTX3, DTX4, DUS2, DUSP16, DUSP22, DUSP23, DUSP28, DUSP3,
DUSP7, DUT, DVL2, DXO, DYRK1B, E2F1, E2F2, E2F8, EBNA1BP2, ECHDC2, ECHDC3, ECSIT, ECT2L, EEF1D, EEF1G, EEF2, EEFSEC, EFHD1, EHD2, EHD3, EHMT2, EI24, EID1, EID2B, EIF2B3,
EIF3D, EIF3E, ELK1, ELL3, ELOVL3, ELP6, EMC10, EME1, EME2, EML2, EML4, ENHO, ENPP1, ENTPD2, ENTPD7, EOGT, EPG5, EPS15, ERCC5, ERCC6L, ERCC6L2, ERCC8, ERGIC3, ERICH1, ESPL1,
ESYT2, ETF1, ETFA, ETNK2, ETV6, EXOC1, EXOSC3, EXOSC8, EXT2, EXTL3, FAABTP, FABP5, FADS6, FAF2, FAHD1, FAM168B, FAM171A1, FAM32A, FAM50A, FANCI, FANK1, FARS2, FASTK, FASTKD3, FBLN5,
FBXL17, FBXL18, FBXL6, FBXO11, FBXO25, FBXO47, FCGR3A, FCRL5, FCRLA, FERMT3, FGD2, FGFBP3, FGL2, FHOD3, FKBP1A, FKBP4, FKBP8, FLI1, FLT3, FLYWCH1, FMN2, FMNL3, FNTA, FOCAD, FOXH1,
FOXK1, FOXM1, FOXP2, FOXRED2, FRMD5, FRMD8, FRYL, FURIN, FZD5, G2E3, GAA, GABARAP, GADD45A, GALNT14, GALNT6, GAPDH, GAR1, GAREM2, GARIN5A, GAS2L3, GBA1, GBA2, GBP4, GBP6, GBP7,
GCHFR, GCSH, GDE1, GDF1, GDI2, GDPD4, GDPGP1, GEMIN7, GEN1, GFOD1, GGNBP2, GGT7, GIMAP4, GLIPR1L1, GLIPR2, GLMN, GLP1R, GLUL, GMFB, GNA13, GNAZ, GNE, GNG5, GNL3L, GNPNAT1,
GNPTG, GOLGA1, GORASP1, GORASP2, GOSR2, GPAT3, GPD1L, GPKOW, GPN3, GPR137C, GPR171, GPR3, GPRC5A, GPS2, GPSM2, GPSM3, GRIN2D, GRINA, GRWD1, GSDME, GSK3B, GSTM1, GSTM4, GSTP1, GTF2F2,
GTF2IRD2, GTF3A, GUK1, GYG1, GYPC, H2AZ2, HACE1, HACL2, HARBI1, HAUS4, HAVCR2, HAX1, HBP1, HCCS, HCFC1R1, HCLS1, HCN3, HDAC10, HDAC5, HDDC3, HECA, HELQ, HERPUD2, HEXB, HEYL,
HIBADH, HIBCH, HID1, HIGD2A, HINFP, HLF, HMGCL, HMGCR, HMGN5, HMGXB3, HNRNPLL, HNRNPR, HOMER3, HPS1, HPS6, HPSE, HS1BP3, HS6ST1, HSD17B12, HSD17B2, HSF1, HSF2, HSPA12B, HSPA14, HSPA4L,
HSPD1, HSPG2, HTT, HVCN1, HYAL2, HYLS1, IARS2, ICAM5, ID2, IDH2, IDUA, IER5, IFI35, IFRD1, IFT140, IFT172, IL10RB, IL12RB1, IL12RB2, IL15RA, IL2RB, IL2RG, ILKAP, IMP4, INCA1,
INKA1, INO80C, INPP1, INPP5E, INSIG1, INTS2, INTS5, IP6K3, IRAK1, IRAK1BP1, IRAK2, IRF2BPL, IRF3, IRF5, IRF6, IRGC, IRGM, ISG20L2, ISOC1, ISY1, ITCH, ITGAV, ITGB2, ITGB3, ITGB5,
ITM2B, ITPKB, ITPKC, ITPRIPL1, IVD, JDP2, JMJD4, JMJD8, JOSD1, JPH1, JTB, KANK3, KAT2B, KAT5, KATNBL1, KBTBD4, KCMF1, KCNAB3, KCNH4, KCTD19, KCTD5, KCTD9, KDM5B, KDM6A, KHNYN,
KIF17, KIF18B, KLC2, KLF11, KLF16, KLHDC4, KLHL11, KLHL12, KLHL20, KLHL25, KLHL27, KLHL32, KLHL7, KLHL8, KLK4, KPNA2, KRABD3, KRAS, KSR2, LAG3, LAMP2, LAMTOR4, LAPTM4B, LAT, LDHA,
LDLR, LDLRAD3, LDLRAD4, LEF1, LETM2, LETMD1, LGALS3BP, LGALSL, LGR4, LHFPL7, LIG3, LIMK2, LIN52, LINS1, LIPH, LLGL1, LMAN2, LMBRD2, LMTK3, LNPK, LOXL1, LPAR2, LPIN1, LPP, LRBA,
LRFN4, LRPPRC, LRRC25, LRRC39, LRRC47, LRRC8A, LRRCC1, LRTOMT, LSM2, LSP1, LST1, LTA, LTB, LUC7L3, LYL1, LYRM1, LYRM4, LYSMD2, MACROD1, MADD, MAFF, MAGEH1, MAN2A2, MAP1LC3B, MAP2K6,
MAP2K7, MAP3K11, MAP4K4, MAP7D1, MAPK11, MAPK14, MAPK3, MAPK6, MARCHF7, MARS1, MARS2, MARVELD2, MAST1, MATR3, MBD1, MBNL1, MBTD1, MCCC2, MCM2, MCMBP, MCOLN1, MCRIP1, MDC1, MDM2, MDN1,
MDP1, ME1, MECR, MED13L, MED17, MEIOB, MEIS3, MEMO1, METAP1, METAP1D, METTL27, METTL5, MFAP3L, MFHAS1, MFN2, MFSD8, MGLL, MICU2, MID1IP1, MIDEAS, MIEF2, MIEN1, MIER3, MIR145, MIR212,
MIR375, MIR718, MIR759, MKNK1, MKRN1, MKRN2, MLH1, MLLT1, MLX, MLYCD, MMS19, MMUT, MOB4, MOCOS, MOSPD1, MOSPD2, MPDU1, MPEG1, MPV17, MRPL2, MRPL24, MRPL27, MRPL35, MRPL43, MRPL45,
MRPS16, MRPS18A, MRPS18B, MRPS18C, MRPS28, MRPS33, MRPS34, MS4A7, MSMO1, MSTO1, MT1A, MT3, MTCH1, MTCH2, MTERF4, MTFMT, MTIF3, MTMR4, MTRR, MTSS2, MTX3, MUL1, MVB12B, MX1, MX2,
MYCBP, MYCBP2, MYL12A, MYL12B, MYLIP, MYO19, MYZAP, N4BP3, NAA15, NAA50, NAF1, NAGA, NAGLU, NARS2, NCEH1, NCF1, NCK2, NCKAP1, NDOR1, NDUFA13, NDUFA6, NDUFAB1, NDUFAF2, NDUFB8, NDUFB9,
NDUFS3, NDUFV2, NECAP1, NEDD9, NEK9, NELFB, NELFCD, NEU1, NEURL2, NF2, NFATC3, NFKB1, NFKB2, NFKBIB, NFS1, NFYA, NHP2, NINJ2, NIPSNAP3B, NME3, NME6, NMRK2, NMT2, NOC4L, NOL10,
NOL8, NONO, NOP16, NOP2, NOP53, NOS2, NOTCH2, NPPC, NR2C2, NR2F6, NRAS, NRROS, NT5C, NT5C3B, NT5DC3, NT5E, NTHL1, NTMT1, NTPCR, NTRK1, NUAK2, NUBP1, NUBP2, NUDCD2, NUDCD3,
NUDT14, NUDT4, NUDT9, NUP155, NUP160, NUP188, NUP62CL, NXPE3, NXT2, OCEL1, OCIAD1, ODF2, OGA, OGDHL, OGG1, OLA1, OLFM4, OLFML2A, ORAI1, ORC4, ORC5, OSBPL3, OSBPL9, OSGIN1, OSTM1,
OTULINL, OXGR1, P2RY13, P2RY2, PAICS, PAK3, PALS2, PAMR1, PANK3, PANK4, PAQR4, PAQR7, PARD6A, PARD6B, PARP11, PARP3, PARS2, PBX4, PBXIP1, PCDH17, PCED1B, PCGF1, PCGF5, PCM1, PCNX4,
PCSK7, PCYOX1L, PCYT1A, PDCD2L, PDCD5, PDCD7, PDE12, PDE3B, PDF, PDIA4, PDIA6, PDIK1L, PDK3, PDP2, PDPK1, PDS5B, PDXDC1, PDXP, PDZD4, PEBP1, PELO, PEPD, PER2, PER3, PEX3,
PEX6, PFDN1, PGF, PGGT1B, PGLYRP2, PGM2, PGRMC1, PHB1, PHF1, PHF20, PHF20L1, PHKA1, PHLDA3, PHTF1, PHYH, PHYKPL, PIAS4, PIGB, PIGF, PIGK, PIGQ, PIGR, PIGS, PIK3CG, PIK3R2,
PIKFYVE, PIP4K2A, PIP4K2C, PIP5K1A, PIP5K1C, PISD, PITRM1, PKD1, PKNOX1, PLA2G15, PLCB2, PLCG1, PLEKHA8, PLEKHB2, PLGRKT, PLIN2, PLK4, PLOD3, PLPP2, PLSCR3, PLXNA3, PMAIP1, PMVK, PNPLA3, PNPLA7,
PNRC1, POFUT1, POLA1, POLB, POLD3, POLDIP2, POLE4, POLR1B, POLR2G, POLR2I, POLR3B, POLR3D, POLR3G, POLR3H, POM121, POP1, POP7, PPAN, PPARA, PPARD, PPFIA1, PPIA, PPIB, PPIG, PPIL6,
PPM1E, PPM1H, PPOX, PPP1CB, PPP1R14A, PPP1R16B, PPP2R3C, PPP4R3A, PPP6C, PRDM4, PRDM8, PRDX6, PRELID1, PRG2, PRIMPOL, PRKAB2, PRKCG, PRKCSH, PRKCZ, PRKD2, PRMT7, PRND, PROX2, PRPF19, PRR3,
PRRC1, PRRC2C, PRSS41, PSEN1, PSENEN, PSMA5, PSMB4, PSMC3, PSMD14, PSME1, PSME3, PSMG1, PTAFR, PTGS2, PTPN23, PTPN6, PTPN9, PTPRA, PTPRJ, PTPRN2, PURA, PXN, QDPR, QTRT1, R3HCC1,
R3HCC1L, RAB11FIP1, RAB22A, RAB24, RAB31, RAB35, RAB3D, RAB3IL1, RAB6A, RABEP1, RABIF, RAD23A, RAD50, RAD51B, RAD9A, RAI1, RALB, RALBP1, RALGAPA2, RALGAPB, RALY, RAMAC, RANBP3, RAP1GAP, RARS1,
RASA1, RASAL2, RASGEF1B, RASGRP3, RASSF7, RBAK, RBCK1, RBM12, RBM15, RBM19, RBM45, RBM47, RBMXL1, RC3H2, RCBTB1, RCCD1, RCE1, RCSD1, REEP2, REEP3, RELA, RELT, REPIN1, RER1, REV3L,
REXO2, RFC1, RFESD, RFLNB, RFNG, RGCC, RGP1, RGS14, RGS16, RGS7, RGS9, RHBDD3, RHBDF1, RHEBL1, RHNO1, RHOBTB3, RHOQ, RIN3, RIPK3, RMDN3, RMI1, RMND5A, RNF103, RNF123, RNF126,
RNF139, RNF166, RNF185, RNF7, RNFT1, ROMO1, RPF2, RPL10, RPL19, RPL22, RPL23A, RPL36, RPL36AL, RPL5, RPS2, RPS6KC1, RPS8, RPUSD4, RRAGB, RSBN1, RSPH4A, RSPO4, RSRC2, RSU1, RTF2,
RTN3, S100A6, SAMD4A, SAMM50, SAPCD2, SAR1A, SAR1B, SART1, SBDS, SBNO1, SC5D, SCAF8, SCCPDH, SCIMP, SCLT1, SCLY, SCN2A, SCN5A, SCO2, SCTR, SDHA, SDR39U1, SEC16A, SEC16B, SEC24B,
SEC62, SECISBP2, SELENOK, SELPLG, SENP3, SENP5, SENP8, SEPTIN10, SEPTIN6, SERAC1, SERINC1, SERPINB9, SETMAR, SETX, SF1, SF3B5, SFRP2, SFT2D2, SGCD, SGO1, SGSH, SGTA, SH2D2A, SH3BGRL3, SH3BP1,
SH3BP5, SH3GL1, SH3GLB1, SH3GLB2, SH3TC1, SHCBP1L, SHLD2, SHPK, SIK1, SIKE1, SIMC1, SIPA1L1, SIRAL1, SKIC2, SKP1, SKP2, SLAMF8, SLC10A3, SLC11A2, SLC12A7, SLC14A1, SLC15A2, SLC17A2, SLC22A5, SLC25A11,
SLC25A14, SLC25A20, SLC25A26, SLC26A11, SLC26A2, SLC30A5, SLC31A2, SLC35A1, SLC35A2, SLC35A3, SLC35A4, SLC35E2A, SLC36A1, SLC41A1, SLC43A1, SLC45A3, SLC4A11, SLC50A1, SLC52A3, SLC61A1, SLC68A1, SLC6A6, SLC7A6OS, SLC9A6, SLF2,
SLPI, SMAD7, SMARCA4, SMARCD1, SMC1A, SMC6, SMG9, SMIM8, SMOX, SMPD1, SMYD2, SMYD5, SNAP29, SNAPIN, SND1, SNHG10, SNHG5, SNHG9, SNRNP200, SNRNP25, SNRNP35, SNRNP48, SNUPN, SNX16, SOD1,
SPAG9, SPATA1, SPCS2, SPDL1, SPDYA, SPECC1L, SPG11, SPI1, SPIRE2, SPPL3, SPRYD3, SPTLC1, SRPK3, SRPX2, SRR, SRRT, SRSF1, SRSF7, SRSF9, SSBP2, SSNA1, SSR1, SSX2IP, ST13, ST6GALNAC3,
STAT6, STK4, STMN1, STRADB, STRAP, STRIP1, STX1A, STXBP1, STYX, SUB1, SUCO, SURF1, SURF2, SUSD1, SUV39H1, SUV39H2, SV2A, SWAP70, SWI5, SYMPK, SYN3, SYNJ1, SYNRG, SYPL2, TAF1,
TAF10, TAF1C, TAF2, TAF3, TAF4B, TAF8, TAF9, TALDO1, TAMM41, TAOK3, TAP1, TASP1, TATDN1, TBC1D10A, TBC1D22B, TBCB, TBCCD1, TBPL1, TC2N, TCAM1P, TCEA1, TCEAL1, TCEAL7, TCERG1, TCN2,
TCOF1, TCP11L2, TEFM, TELO2, TEN1, TENT2, TEX22, TEX36, TFDP1, TGDS, TGFBRAP1, TGIF2, TGOLN2, THAP4, THAP7, THOC1, THOC2, THRAP3, THSD1, THUMPD1, TIFA, TIMM10, TIMM10B, TIMM23, TIMM9,
TIPE1, TLCD3A, TLE5, TLE6, TLN1, TLR4, TM9SF2, TMA16, TMBIM6, TMC6, TMC8, TMCO4, TMCO6, TMED1, TMEM101, TMEM106B, TMEM126A, TMEM135, TMEM154, TMEM185B, TMEM203, TMEM208, TMEM256, TMEM258, TMEM39B,
TMEM42, TMEM44, TMEM45A, TMEM60, TMEM71, TMEM9, TMEM97, TMEM9B, TMOD3, TMTC4, TMUB1, TNFRSF11A, TNFRSF25, TNFSF13B, TNFSF14, TNIP2, TNNI2, TNRC6A, TNRC6B, TNS3, TOM1, TOM1L2, TOP1MT, TOP2B, TOP3A,
TOPBP1, TOR1AIP1, TPH1, TPM4, TRAIP, TRAK2, TRAM1, TRAP1, TRAPPC5, TRIM2, TRIM24, TRIM25, TRIM28, TRIM35, TRIM37, TRIM56, TRIOBP, TRIP13, TRMT10C, TRMT2B, TRMT6, TRMT61B, TRNP1, TRPM7, TSACC,
TSC2, TSEN54, TSGA10, TSNAX, TSPAN14, TSPAN6, TSPYL3, TSR1, TSR3, TTC13, TTC21A, TTC32, TTC39B, TTC39C, TTLL12, TUBB2A, TUBG2, TUBGCP2, TUFM, TULP3, TULP4, TUSC2, TUT1, TWF2, TWNK,
TWSG1, TXLNG, TXN2, TXNL1, TXNL4A, TXNL4B, TYMS, TYW3, U2AF2, UBA1, UBALD1, UBAP2L, UBE2A, UBE2D1, UBE2E1, UBE2F, UBE2T, UBE2V1, UBE2V2, UBIAD1, UBL5, UBQLN4, UBR2, UBXN11, UBXN2A,
UBXN4, UBXN6, UCHL5, UGDH, UGP2, ULK2, UNC119, UQCRQ, URGCP, UROD, UROS, USF1, USP16, USP19, USP20, USP24, USP31, USP32, USP34, USP39, USP44, USP6NL, UTP15, UTP20, UVRAG,
VAMP2, VAMP3, VAPB, VCL, VCPKMT, VDAC2, VDAC3, VEGFA, VEGFB, VGLL4, VMA12, VMA22, VPREB3, VPS11, VPS13B, VPS26C, VPS29, VPS33B, VPS37B, VPS50, VPS51, VPS72, VPS9D1, VSIG10, WDR1,
WDR31, WDR43, WDR53, WDR59, WEE1, WHR1, WIZ, WRNIP1, WWP1, XK, XKR9, XPC, XPOT, XRCC1, XRCC6, XRN2, YPEL4, YRDC, YTHDF2, ZBED4, ZBP1, ZBTB12, ZBTB14, ZBTB38, ZBTB43,
ZBTB44, ZBTB45, ZBTB9, ZC3H11A, ZC3H14, ZC3H15, ZDHHC1, ZDHHC13, ZDHHC8, ZDHHC9, ZFAND2A, ZFAT, ZFP28, ZFP3, ZFP36, ZFP90, ZHX2, ZMIZ1, ZMIZ2, ZMYM2, ZMYM6, ZMYND12, ZNF106, ZNF276, ZNG1A,
ZNRF3, ZSWIM2, ZSWIM3, ZWINT, ZXDC, ZYX
